Organism: Aspergillus nidulans FGSC A4
Source: Gene Ontology annotations
Aspect: cellular component
Evidence codes: IBA biological aspect of ancestor

Genes annotated directly: part of, IBA (21):
ANIA_01260, ANIA_01319, ANIA_01468, ANIA_01495, ANIA_01802, ANIA_01992, ANIA_02007, ANIA_02105, ANIA_03953, ANIA_04090, ANIA_04665, ANIA_04672, ANIA_05098, ANIA_05532, ANIA_06501, ANIA_06735, ANIA_06903, ANIA_07290, ANIA_10835, ANIA_10963, LSM3

GO term: precatalytic spliceosome
A spliceosomal complex that is formed by the recruitment of a preassembled U5-containing tri-snRNP to the prespliceosome. Although all 5 snRNPs are present, the precatalytic spliceosome is catalytically inactive. The precatalytic spliceosome includes many proteins in addition to those found in the associated snRNPs.
Identifier: GO:0071011
Parent terms: is a spliceosomal complex
